mycophenolic acid acyl-glucuronide esterase activity
Homo sapiens, Gene Ontology annotations

Catalysis of the reaction: mycophenolic acid O-acyl-glucuronide(1-) + H2O = mycophenolate + H+ + D-glucopyranuronate.

Identifier: GO:0102390
Parent terms: is a carboxylic ester hydrolase activity
Aspect: molecular function
Evidence codes: EXP inferred from experiment; IEA electronic annotation

Genes annotated directly (1):
- ABHD10 (abhydrolase domain containing 10, depalmitoylase): enables, EXP PMID:22294686; IEA
